Gene set: E lineage variant WBPhenotype:0000834
Species: Caenorhabditis elegans
Database: WormEnrichr library Phenotypes WormBase 2018
Set type: genes associated with a phenotype

Genes (15):
oma-1 end-1 kin-19 emb-24 wrm-1 lit-1 tlf-1 glp-1 lag-1 unc-37 cdk-9 cdc-25.1 end-3 mom-2 apr-1
